ZNF99 (zinc finger protein 99)
Homo sapiens, ChEA3 tissue library, colon

Content: genes co-expressed with the factor in samples of this tissue

Co-expressed genes (300):
KIF6, MCF2L2, KCNA7, CIMIP5, SCRG1, KIR3DX1, ADGRD2, PLEKHD1, AP003068.18, AP006285.1, AP006285.2, CACNA1A, GRM6, CFAP251, EML6, PKD1L2, HNRNPA1P54, C2orf81, YWHAQP5, TOGARAM2, SLC1A6, KLRD1, PINLYP, BTBD7P1, SSTR2,
HRH4, CFAP221, NPFFR1, OPRM1, RILPL1, CCDC144A, ERVW-1, CTCFL, CYB5R5, ST8SIA5, CFAP69, A2ML1, CLLU1, ZNF626, SLC19A4P, OR7D2, FBXO48, PGBD4, ZKSCAN3, FBXO15, TCAF2, GPR137C, SLC22A2, CYP46A1, ZNF445,
CLN5, CNDP1, TMEM78, GLB1L3, ZFP42, ZNF716, KIN, TTC7B, NXNL2, CYP4F8, RGSL1, CFAP107, RP11-74M13.4, CASP14, CACNG8, PCDHA4, CCDC30, FGF13, SRD5A1, RHD, CTB-167G5.6, CCDC122, GALR1, ZNF382, ZNF471,
ADAM32, SPTLC3, CTD-2554C21.2, HTN1, ZNF667, SPATA6L, ZNF780A, TMPRSS11B, PLA2G2C, RP11-294O2.1, CCL16, RP11-462B18.1, UNC13C, AGBL1, GOLGA8IP, EPPIN, ZNF826P, FAM228B, SEC14L6, C2orf92, PLA2G4D, OLA1P3, SAG, TBC1D7, LCLAT1,
BSND, TNFRSF9, RP5-1000K24.2, DRC8, ZYG11A, RP11-169L17.3, MORN3, IQCF3, NANOG, TMEM213, OPA3, EFCAB6, ZC3H11D, INTU, AC008132.13, PCDHA9, USP8, LCMT2, TMC2, SCD5, KYNU, XKR5, CD300LD, TRAPPC3L, ZNF527,
CFAP74, RP1-34L19.1, SLC4A8, GRM7, L2HGDH, MTO1, SFXN2, AP002962.1, UNC80, SPATA31A7, MTRFR, RP11-809N15.3, SLFN12L, CDC20B, SLC7A14, KCNH5, CDK4P1, SLC36A3, PGBD2, GTF2IP7, ZNF493, ASPA, CCDC169, AC008072.1, FBXW12,
ZSCAN30, KCNB1, SLITRK5, DMC1, PRDM14, WHAMMP2, SLC4A5, PDE11A, DENND2C, SLC35E3, KCNJ14, LDHAL6CP, ETFBKMT, KARS1P3, CCDC38, CACNB4, ZNF419, LINC02898, RP11-484L7.2, PPP5D1P, SNTN, DNMT3A, NIFKP4, NTRK3, ZNF37BP,
MGAT4C, FAM227A, RBM22P2, ZNF562, TECRL, ZDHHC15, C12orf60, HYAL4, OR11A1, TIGD1, SULT1C5P, CTD-2206N4.4, ADAMTS16, TRMT9B, RPS4XP5, ACOXL, PRND, TPH2, NOS2P3, CSMD3, DYNAP, ANKRD18B, POU5F2, SEPTIN12, NIM1K,
MLANA, SNTG1, HTRA4, SLC36A2, CYP1A2, TPRXL, MROH2B, ATAD3C, ZNF568, RP11-77H9.1, TEX35, ZNF542P, VWA5B1, SV2B, MOBP, CA6, SHISA9, ZNF26, RP11-44F14.1, BEND2, AKR1B15, TPTE2P2, KIAA2012, TCF23, OLAH,
BNIP3P28, RP11-358L22.2, TP63, LMOD3, GRM1, RP11-362F19.2, WTIP, UNC45B, FRRS1L, TERB1, ZNF835, ARHGAP28, AVL9, RP11-231P20.2, TCTN1, CNR2, MTCO3P21, APELA, MYLK3, CHRNB4, ZNF891, ANKRD7, ZNF225, ZNF713, MAS1,
PCDH15, RP11-386I23.1, FAM153CP, RP11-354K4.1, RP11-307A17.2, KCNV1, POTEC, MAGI2, KCTD19, RP5-859M6.1, NABP1, ZNF774, RP11-99A14.1, NOX5, ZNF843, ZNF333, IDO2, KRTAP9-6, GVQW1, RP11-484L7.1, KCNMB3, TRPM8, CATSPERG, DRAXIN, ACBD7,
PARP15, TRIM73, AP4S1, ZFP82, OR4A49P, NEGR1, TSPAN10, L3MBTL4, STK33, AC004076.7, FAM153B, RP11-624J6.2, CFAP92, LDHAL6A, GTF2IP11, ZBTB8B, TMEM116, CDH7, ZNF430, AL023806.1, LIN28A, CSPG4P12, GADL1, SLC22A25, CYP3A43
